GO term: Golgi-associated vesicle
Species: Candida tropicalis MYA-3404
Database: Gene Ontology annotations
Description: Any vesicle associated with the Golgi complex and involved in mediating transport within the Golgi or between the Golgi and other parts of the cell.
Identifier: GO:0005798
Parent terms: is a cytoplasmic vesicle
Child terms with annotated genes: COPI-coated vesicle (4); trans-Golgi network transport vesicle (2); Golgi-associated vesicle membrane (6)
Aspect: cellular component
Evidence codes: IEA electronic annotation

Genes annotated directly (1):
- SEC21 (coatomer subunit gamma): located in, IEA

Further genes annotated to more specific terms (5):
CHC1 CLC1 CTRG_02141 CTRG_05230 SEC26
